Organism: Dictyostelium discoideum
Source: Gene Ontology annotations
Aspect: molecular function
Evidence codes: IBA biological aspect of ancestor; ISS sequence or structural similarity

Genes annotated directly (2):
- gtf2e2: contributes to, IBA
- med11 (hypothetical protein): enables, ISS

GO term: TFIIH-class transcription factor complex binding
Binding to a general RNA polymerase II transcription factor belonging to the TFIIH complex, one of the factors involved in formation of the preinitiation complex (PIC) by RNA polymerase II.
Identifier: GO:0001097
Synonyms: TFIIH-class transcription factor binding
Parent terms: is a RNA polymerase II general transcription initiation factor binding
